# multicellular organism aging

Organism: Mus musculus
Source: miEAA, miRPathDB GO Biological process mature

microRNAs (1):
mmu-miR-16-5p
